Organism: Mus musculus
Source: miEAA, miRWalk GO mature

microRNAs (4):
- mmu-miR-149-5p
- mmu-miR-17-5p
- mmu-miR-190a-5p
- mmu-miR-7b-5p

microRNA set: GO0004887 thyroid hormone receptor activity
